multinuclear osteoclast differentiation
Sus scrofa, Gene Ontology annotations

The process in which a relatively unspecialized monocyte acquires the specialized features of a multinuclear osteoclast. An osteoclast is a specialized phagocytic cell associated with the absorption and removal of the mineralized matrix of bone tissue.

Identifier: GO:0072674
Parent terms: is a osteoclast differentiation
Child terms with annotated genes: osteoclast fusion (4)
Aspect: biological process
Evidence codes: IBA biological aspect of ancestor; IEA electronic annotation

Genes annotated directly (2):
- OCSTAMP (osteoclast stimulatory transmembrane protein): involved in, IEA
- TNFRSF11A (TNF receptor superfamily member 11a): involved in, IBA

Further genes annotated to more specific terms (4):
- CD81 (CD81 molecule)
- DCSTAMP (dendrocyte expressed seven transmembrane protein)
- SH3PXD2A (SH3 and PX domains 2A)
- TCTA (T cell leukemia translocation altered)
